integrin alpha7-beta1 complex
Gallus gallus, Gene Ontology annotations

An integrin complex that comprises one alpha7 subunit and one beta1 subunit.

Identifier: GO:0034677
Synonyms: alpha7-beta1 integrin complex
Parent terms: is a integrin complex
Aspect: cellular component
Evidence codes: IEA electronic annotation

Genes annotated directly (1):
- ITGB1 (integrin subunit beta 1): part of, IEA
